GO term: cholesterol monooxygenase (side-chain-cleaving) activity
Species: Rattus norvegicus
Database: Gene Ontology annotations
Description: Catalysis of the reaction: cholesterol + reduced adrenal ferredoxin + O2 = pregnenolone + 4-methylpentanal + oxidized adrenal ferredoxin + H2O.
Identifier: GO:0008386
Parent terms: is a steroid hydroxylase activity; is a oxidoreductase activity, acting on paired donors, with incorporation or reduction of molecular oxygen, reduced iron-sulfur protein as one donor, and incorporation of one atom of oxygen
Aspect: molecular function
Evidence codes: IBA biological aspect of ancestor; IDA direct assay; IEA electronic annotation; ISO sequence orthology; ISS sequence or structural similarity; TAS traceable author statement

Genes annotated directly (3):
- Cyp11a1 (cytochrome P450, family 11, subfamily a, polypeptide 1): enables, TAS PMID:12145340; IEA; ISS; IBA; 1 more
- Cyp27a1 (cytochrome P450, family 27, subfamily a, polypeptide 1): enables, ISS
- Fdx1 (ferredoxin 1): contributes to, IDA PMID:8789462
